Gene list: ALLERGIC DISEASE
Species: Homo sapiens
Database: Enrichr library Jensen DISEASES Experimental 2025
Set type: genes associated with a disease
Resource: http://diseases.jensenlab.org/

Genes (610):
AAGAB, ABCB5, ABCB8, ABCB9, ACADS, ACO2, ACTL9, ACTR1A, ADAD1, ADAMTS10, ADAMTS4, ADD2, ADGRV1, ADO, AFF1, AGAP3, AGER, AGPAT1, AHI1, AKAP11, AKR1E2, ALOX15, ANAPC1, ANKH, ANKRD46,
ANP32E, AP5B1, APH1A, APOA2, AQP2, AQP5, AQP6, ARFRP1, ARHGAP15, ARHGAP27, ARHGEF16, ARL3, ARL6IP4, ARRB2, ASIC3, ATF3, ATF6B, ATG16L1, ATG3, ATG4B, ATG9B, ATP10B, ATP6V1B1, ATP6V1G2, ATP9A,
ATXN2, B3GALT1, B3GNT4, B4GALT3, BABAM2, BACH2, BATF3, BCAS1, BCL6, BCL9L, BNC2, BNIP5, BOLL, BRAP, BRD2, BTG4, BTNL2, C18orf54, C1orf54, C2CD4D, C4A, C4B, C4orf36, C5, C6orf15,
CA14, CAMK4, CAPSL, CARD11, CBLN1, CCDC146, CCDC80, CCDC85B, CCHCR1, CCL20, CCNI2, CCR4, CCR7, CD200R1, CD200R1L, CD207, CD247, CD44, CDK2, CDK2AP1, CDK5, CEBPA, CEP19, CEP57, CFL1,
CIART, CKAP2L, CLEC16A, CLEC4F, CLIC4, CLIP1, COL11A2, COL15A1, COMMD9, COQ10B, CRCT1, CREG1, CRNN, CRTAP, CRTC3, CSF2RB, CSF3, CTSW, CUEDC2, CXCR5, CYP21A2, CYP24A1, D2HGDH, DAW1, DCAF1,
DDX39B, DDX6, DEDD, DGKA, DIABLO, DLG1, DMRTA1, DTYMK, EAF2, EFEMP2, EFHC1, EGFL8, EGR2, EIF3C, EIF3F, ELAC1, EMSY, ENDOG, ERBB2, ERBB3, ESYT1, ETS1, ETV7, EYA2, FAIM2,
FAM114A1, FAM177A1, FAM76B, FASTK, FBH1, FBXL15, FBXO45, FBXW2, FCER1G, FERD3L, FIBP, FIGLA, FKBPL, FLG, FLG2, FOSL2, FOXA1, FOXO1, FOXR1, GAL3ST2, GBF1, GGT6, GLB1, GMEB2, GNPDA1,
GPATCH1, GPSM3, GRB7, GSAP, GSDMA, GSDMB, H1-1, H1-2, H1-4, H1-6, H2AC4, H2AC6, H2AC7, H2BC3, H2BC4, H2BC5, H2BC6, H2BC7, H3C1, H3C4, H4C1, H4C2, H4C3, H4C4, H6PD,
HELZ2, HES5, HFE, HLA-A, HLA-B, HLA-C, HLA-DMA, HLA-DMB, HLA-DOA, HLA-DOB, HLA-DPA1, HLA-DPB1, HLA-DQA1, HLA-DQA2, HLA-DQB2, HLA-DRA, HLA-DRB1, HLA-DRB5, HRNR, HSD17B4, HSPD1, HSPE1, IKZF3, IKZF4, IL13,
IL15RA, IL18R1, IL18RAP, IL1A, IL1B, IL2, IL21, IL21R, IL27, IL2RA, IL31, IL33, IL33R, IL36R, IL37, IL4, IL4R, IL5, IL6R, IL7R, ILDR1, ING5, INPP5D, IP6K3, IQCB1,
IQCH, IQGAP1, IRF1, ITGB8, ITPKA, JAZF1, KAT5, KCNH2, KCTD20, KIF3A, KLF3, KLF5, KRT222, KRT24, KYAT1, KYNU, LAYN, LCE2A, LCE2B, LCE2C, LCE2D, LCE3A, LCE3B, LCE3C, LCE3D,
LCE3E, LCE4A, LCE5A, LEMD2, LHX2, LIME1, LINGO4, LPP, LRP1, LRP3, LRRC32, LRRC3C, LRRC43, LTK, LYSMD3, MANBA, MANF, MAP3K14, MCCD1, MED11, MED22, MED24, MEX3C, MFN2, MICB,
MIEN1, MIIP, MLEC, MLN, MLXIP, MMEL1, MOB4, MPHOSPH9, MPST, MRPL9, MRPS21, MRPS31, MSX1, MUC21, MUC22, MUCL1, MUCL3, MUS81, MYBBP1A, MYC, MYL6, MYL6B, MYO1A, NAB2, NCF4,
NDFIP1, NDUFAF1, NDUFS2, NEGR1, NEK6, NEMP1, NEU2, NEU4, NEUROD4, NFATC2, NFKB1, NFKB2, NFKBIA, NIT1, NLRP10, NOS3, NOTCH4, NPIPB8, NR1I3, NRROS, NSL1, NSMCE1, NT5DC4, NUPR1, NUSAP1,
OAZ3, OBP2B, OGFOD2, OR10A3, OR10A6, OR2Z1, ORMDL3, OTULIN, OTULINL, OVOL1, PA2G4, PAK2, PAMR1, PANK4, PAPOLG, PAQR8, PBX2, PCP4L1, PDCD1, PELP1, PFDN2, PFDN4, PFKFB3, PGAP3, PHF19,
PHF5A, PIBF1, PIGX, PITPNM2, PKN3, PLB1, PLCH2, PLCL1, PLEKHM1, PMEL, PNPLA1, POLI, POU2F1, POU5F1, PPCDC, PPOX, PPP1R11, PPP2CA, PPP2R3C, PPT2, PRDM16, PRKCQ, PRM1, PRM2, PRM3,
PRMT2IP, PRORP, PRPF3, PRR5L, PRRT1, PRXL2B, PSD, PSMA6, PSMB7, PSMB8, PSMB9, PSMD3, PSMD5, PSORS1C1, PSORS1C2, PTPRK, PTTG1, PUS10, PXT1, PXYLP1, PYM1, RAB5B, RACGAP1, RAD50, RAD51B,
RAD54L2, RAG1, RANBP6, RASA2, RBFOX1, RBM15B, RBM17, RCOR1, REL, RELCH, RERE, RFTN2, RIIAD1, RMI2, RNASEH2C, RNF39, RNF5, RORA, RORC, RPAP1, RPL41, RPL7A, RPRD2, RPS26, RPTN,
RTEL1, RTF1, RUNX1, RUNX3, RYBP, S100A11, SBNO1, SCAMP5, SCN7A, SDHC, SEPTIN8, SET, SF3B1, SFTA2, SGF29, SH2B3, SHE, SIK2, SKP1, SLC10A6, SLC15A2, SLC1A2, SLC22A5, SLC25A46, SLC2A4RG,
SLC35A5, SLC39A8, SLC45A1, SLC4A2, SLC68A1, SLC6A15, SLC7A10, SLC9A2, SLC9A4, SLU7, SMAD3, SMAD4, SMARCE1, SMCO1, SMTNL2, SNX31, SNX32, SOCS1, SOWAHA, SPEF2, SPHKAP, SPNS2, SPOUT1, SPPL3, SPRY4,
SPSB1, SPTAN1, SRP54, STARD6, STAT6, STMN3, STX18, SUFU, SULT1A1, SULT1A2, SUOX, SURF1, SURF2, SURF4, SURF6, TAC3, TAP1, TAP2, TAX1BP1, TBC1D13, TCF19, TCF7, TCHH, TCHHL1, TDRD10,
TDRKH, TEF, TESPA1, TEX261, TGFBR1, THEM4, THEM5, THEMIS, THRA, TLR1, TLR10, TLR6, TM9SF2, TMEM232, TMPPE, TMUB1, TNC, TNFAIP3, TNFAIP8, TNFRSF11A, TNFRSF14, TNFRSF1B, TNFRSF6B, TNFRSF8, TNFSF11,
TNFSF4, TNFSF8, TNP2, TNXB, TOB2, TOMM40L, TRAF1, TRAF3, TRAF6, TRAM2, TRIM31, TRIM40, TRIM8, TSBP1, TSHZ2, TSLP, TST, TTC27, TTC33, TTC34, TUB, TYRO3, UBAC2, UBE2Q1, UFC1,
UGT3A1, UNC119B, UNC5B, UPK2, UQCC2, USP21, VAX2, VDAC1, VPS33A, WDR36, WDR53, WDR88, XIRP2, ZBTB10, ZBTB38, ZBTB39, ZBTB46, ZC3H10, ZDHHC12, ZER1, ZGPAT, ZNF154, ZNF211, ZNF217, ZNF365,
ZNF551, ZNF552, ZNF586, ZNF587B, ZNF652, ZNF671, ZNF774, ZNF776, ZPBP2, ZSCAN4
